hcn4
Homo sapiens, Harmonizome dataset GeneRIF Biological Term Annotations

hyperpolarization activated cyclic nucleotide gated potassium channel 4. This gene encodes a member of the hyperpolarization-activated cyclic nucleotide-gated potassium channels. The encoded protein shows slow kinetics of activation and inactivation, and is necessary for the cardiac pacemaking process. This channel may also mediate responses to sour stimuli. Mutations in this gene have been linked to sick sinus syndrome 2, also known as atrial fibrillation with bradyarrhythmia or familial sinus bradycardia. Two pseudogenes have been identified on chromosome 15. [provided by RefSeq, Oct 2008] (NCBI Entrez Gene Database, 10021)

Set type: biological term
Association: gene-biological term associations from literature-supported statements describing functions of genes
Measurement: association by literature curation

Genes (6):
- ADRB2 (adrenoceptor beta 2)
- CAV3 (caveolin 3)
- HCN1 (hyperpolarization activated cyclic nucleotide gated potassium channel 1)
- HCN2 (hyperpolarization activated cyclic nucleotide gated potassium and sodium channel 2)
- HCN3 (hyperpolarization activated cyclic nucleotide gated potassium channel 3)
- HCN4 (hyperpolarization activated cyclic nucleotide gated potassium channel 4)
